Organism: Homo sapiens
Source: Probes & Drugs

Targets (6):
- FBXO3 (F-box protein 3): biochemical pActivity 4.75
- HIF1A (hypoxia inducible factor 1 subunit alpha): biochemical pActivity 5.5
- HSD17B10 (hydroxysteroid 17-beta dehydrogenase 10): biochemical pActivity 6.0
- KDM4E (lysine demethylase 4E): biochemical pActivity 4.8
- MAPT (microtubule associated protein tau): biochemical pActivity 4.5
- TGR: biochemical pActivity 4.45

Compound: PD232347
